Organism: Mus musculus
Source: Enrichr library MGI Mammalian Phenotype 2017
Set type: genes associated with a phenotype

Genes (15):
Safb Sp4 Cyp19a1 Lepr Csf1 Lin28a Grin1 Strbp Kiss1r Esr1 Oprm1 Nkx3-1 Slc12a2 Npepps Nhlh2

Gene set: MP:0001380 reduced male mating frequency
